ARMS-mediated activation
Homo sapiens, Harmonizome dataset Reactome Pathways 2024

Link: https://reactome.org/PathwayBrowser/#/R-HSA-170984
Set type: pathway
Association: protein-pathway associations from curated pathways
Measurement: association by literature curation

Genes (7):
- BRAF (B-Raf proto-oncogene, serine/threonine kinase)
- CRK (CRK proto-oncogene, adaptor protein)
- KIDINS220 (kinase D interacting substrate 220)
- NGF (nerve growth factor)
- NTRK1 (neurotrophic receptor tyrosine kinase 1)
- RAP1A (RAP1A, member of RAS oncogene family)
- YWHAB (tyrosine 3-monooxygenase/tryptophan 5-monooxygenase activation protein beta)
